Diabetes Mellitus
Rattus norvegicus, miEAA, miRWalk Diseases mature

microRNAs (3):
rno-miR-29a-3p, rno-miR-29b-3p, rno-miR-29c-3p
